Organism: Homo sapiens
Source: ChEA3 tissue library, brain
Content: genes co-expressed with the factor in samples of this tissue

Co-expressed genes (300):
GCFC2, SEC63, VANGL2, ZNF766, ZNF217, PBRM1, ZNF462, BLMH, ZBTB34, CD24, GPC2, AFDN, CRACD, CHD4, ROBO1, NREP, ZFTA, IGSF3, TUBB2B, PBX1, FNBP1L, ZNF618, DPYSL5, ACVR2B, KDM1A,
MARCHF6, LRRN1, SDK2, RPA2, CACNA1H, NEO1, RP11-492I2.1, NSD2, GREB1L, GOLGA2P7, DPYSL3, ITGA6, EPB41, HDAC2, RCBTB2, TTC28, EBF3, SMARCC1, ABCC11, NES, RP11-77K12.5, PTPRS, TUBB, CSDE1, ADGRL2,
YBX1, MEX3A, MAB21L2, DCHS1, PLEKHG2, ARL5B, BACH2, DRAXIN, EFNA2, KDM5B, PHF21B, PANK3, HOXB3, ONECUT2, SH3RF1, MEIS2, NONO, CAPRIN1, IGF2BP1, PCDHGB6, CECR2, CEP170, DBN1, IGF2BP2, ILF3,
CRMP1, MIB1, ARID1A, TUBB3, ST8SIA2, ZNF609, GREB1, CRABP1, SMARCA4, CHD8, RAI14, ZFHX4, GTF2I, FUBP1, DOT1L, TNPO1, IGFBPL1, EEF1G, DDAH2, SFPQ, CHD7, MAGED4B, CEMIP2, SCAF8, FAT1,
CPXM1, CPSF2, SBK3, ADAMTS7, ZSWIM6, AFAP1, EPHA3, TENM3, GSK3B, SBK1, PLEKHA8, MEX3B, DUSP4, JPT1, MYEF2, KDM6B, UBXN7, ANKRD50, EEF2, H3-3A, AUTS2, RBFOX2, XPR1, PRKDC, MAGED4,
CBX1, DCC, KIF21B, RCOR2, SDK1, TBC1D16, EEF1A1, KHDRBS1, ODC1, OR5BH1P, KDM3B, DSTNP4, KAT6A, RPS3A, TRIM71, ACTG1, IGF2BP3, CACNG4, ZNF532, DCAF7, DICER1, ZNF445, FADS1, EIF4EBP2, IGFBP2,
SQLE, XKR7, PLPPR3, MN1, TAS2R8, CXCR4, ZKSCAN8, CSNK1E, OR13H1, MAP6, DLG5, HNRNPC, DNAJC3, VCAN, FAT4, RAF1, MSI1, LIN28B, MACROH2A2, PCDHB2, PAK2, PIK3R3, AK4P6, TRIM24, P2RX3,
NIPSNAP1, RPS11, RGMB, AC004006.2, EPHB2, MARCKSL1, RFX3, TSPAN18, GNG2, MED15P8, MEX3C, KIAA1549, FZD3, OR11M1P, IL17RD, LMNB1, VASH1, PBX3, MEST, GDF11, RP11-326L9.2, BCL9, IGF1R, POU4F1, EIF4G2,
PATZ1, HNRNPA1, VAV2, AC008522.1, TCF3, AFF2, MIDN, FBN2, HNRNPU, CD276, NRAS, PRTG, IGDCC3, TET3, MAPK8, GFPT1, SMO, CRB2, PHOX2A, NLN, RALGPS2, TFAP2A, DTX4, EIF3F, CELSR1,
RP11-3L10.2, RP11-344E13.1, TNFRSF10B, PTPN13, NCBP3, THSD7A, PHF6, TXNIP, NKAIN1, LBH, RBM12, PKIA, RPL31P53, TET2, FBN3, SCRT2, NDNF, XKR4, CCDC50, VASH2, ZMIZ1, RAB1C, RP11-241J12.1, PCDHGB4, ZBED4,
GFRA1, AFF4, SESTD1, CASK, CYTH2, SERBP1, RBM8A, RCN2, NR2F1, FAR2P4, ZNF664, TOP3A, GLI3, KIF26A, PTPRF, TANC1, TRAF4, ONECUT3, FIGN, KIAA1958, FGFBP3, LRP2, PMEL, SLC39A6, KLRF2,
ALMS1, HNRNPH3, ZNF697, TET1, AMOTL1, PGD, TEAD2, FIGNL2, RBM12B, SFRP2, WDR86, MID1, GPR153, KIDINS220, BAZ2A, SPAST, HMGB3P30, LAPTM4B, BCOR, CHRNA3, CTNND1, PCBP4, CACHD1, RPL5, HMGCR

Transcription factor: ZNF608 (zinc finger protein 608)
